# thioesterase

Organism: Homo sapiens
Source: Harmonizome dataset GeneRIF Biological Term Annotations
Set type: biological term
Association: gene-biological term associations from literature-supported statements describing functions of genes
Measurement: association by literature curation

Genes (10):
- ACOT11 (acyl-CoA thioesterase 11)
- ACOT13 (acyl-CoA thioesterase 13)
- ACOT8 (acyl-CoA thioesterase 8)
- FASN (fatty acid synthase)
- GAP43 (growth associated protein 43)
- LYPLA2 (lysophospholipase 2)
- PAX3 (paired box 3)
- PCTP (phosphatidylcholine transfer protein)
- PPT1 (palmitoyl-protein thioesterase 1)
- THEM5 (thioesterase superfamily member 5)
